Organism: Schizosaccharomyces pombe
Source: PomBase single-locus phenotype annotations

Genes whose perturbation gives this phenotype (4):
- cdc15 (F-BAR domain protein Cdc15): cdc15-3A (amino_acid_mutation, Not assayed or wild type, microscopy) PMID:33357436
- ppr10 (protein Ppr10): ppr10delta (deletion, microscopy) PMID:28334955
- rst2 (DNA-binding transcription factor, glucose starvation sensing, Rst2): rst2+ (wild_type, Overexpression, microscopy) PMID:29316864; rst2-C2H2delta (partial_amino_acid_deletion, Overexpression, microscopy) PMID:29316864
- mid1 (anillin-related medial ring protein Mid1): mid1delta (deletion, microscopy) PMID:22918943

Further genes annotated to more specific terms (63):
- ace2 (DNA-binding transcription factor Ace2)
- act1 (actin)
- alp11 (tubulin-specific chaperone cofactor B)
- alp41 (GTP-binding protein involved in beta-tubulin folding Alp41)
- ase1 (antiparallel microtubule cross-linking factor Ase1)
- ask1 (DASH complex subunit Ask1)
- bgs1 (primary septum and spore wall linear 1,3-beta-glucan synthase catalytic subunit Bgs1)
- byr4 (two-component GAP Byr4)
- cdc8 (tropomyosin)
- cdr2 (serine/threonine protein kinase Cdr2)
- cnb1 (calcineurin regulatory subunit B)
- cwf14 (regulator Swf14)
- fkh2 (DNA-binding forkhead transcription factor Fkh2)
- hos2 (class 1 histone deacetylase Hos2)
- imp2 (F-BAR domain protein Imp2)
- kgd1 (alpha-ketoglutarate dehydrogenase)
- klp3 (kinesin-like protein Klp3)
- lsd1 (histone demethylase SWIRM1)
- lsd2 (histone demethylase SWIRM2)
- mal3 (microtubule-binding protein Mal3)
- mcl1 (DNA polymerase alpha accessory factor Mcl1)
- mcs2 (transcription factor TFIIH complex cyclin Mcs2)
- med15 (mediator complex subunit Med15)
- med18 (mediator complex subunit Med18)
- med20 (mediator complex subunit Med20)
- med31 (mediator complex subunit Med31)
- med7 (mediator complex subunit Med7)
- med8 (RNA polymerase II mediator complex subunit Med8)
- med9 (protein Med9)
- mid2 (septin ring organizing protein)
- mms19 (TFIIH regulator Mms19)
- mrp1 (ncRNA)
- mtr10 (karyopherin Mtr10)
- myo2 (myosin II heavy chain myo2)
- mzt1 (putative mitotic spindle organizing protein Mzt1)
- naa25 (NatB N-acetyltransferase complex regulatory subunit Naa25)
- nda3 (beta-1 tubulin)
- noc3 (Noc2p-Noc3p complex subunit Noc3)
- nup211 (nucleoporin nup211)
- pck1 (protein kinase C (PKC)-like Pck1)
- pck2 (protein kinase C Pck2)
- pmk1 (MAP kinase Pmk1)
- pom1 (DYRK family cell polarity protein kinase Pom1)
- ppb1 (calcium-dependent serine/threonine protein phosphatase calcineurin catalytic subunit Ppb1)
- pps1 (CDP-diacylglycerol-serine O-phosphatidyltransferase Pps1)
- prp2 (U2 small nuclear RNA auxiliary factor small subunit, U2AF-59)
- rho1 (Rho family GTPase Rho1)
- rlc1 (myosin II regulatory light chain Rlc1)
- rrn5 (RNA polymerase I upstream activation factor complex subunit Rrn5)
- sak1 (DNA-binding transcription factor Sak1)
- sbg1 (actinomyosin ring linker protein Sbg1)
- sep1 (DNA-binding forkhead transcription factor Sep1)
- skb15 (p21-activated protein kinase inhibitor Skb15)
- snu4 (ncRNA)
- spt20 (SAGA complex subunit Spt20)
- spt8 (SAGA complex subunit Spt8)
- srb6 (mediator complex subunit Med22)
- srb7 (mediator complex subunit Med21)
- tbc1 (tubulin specific chaperone cofactor C Tbc1)
- tef102 (translation elongation factor EF-1 alpha Ef1a-b)
- tfb1 (transcription factor TFIIH complex subunit Tfb1)
- tho7 (THO complex subunit Tho7)
- uaf2 (U2 auxiliary factor small subunit Uaf2)

Phenotype: branched, elongated, septated cell
A cell morphology phenotype observed in the vegetative growth phase of the life cycle in which a cell is branched, septated and elongated.
Identifier: FYPO:0004594
Synonyms: branched, elongated, septated cell during vegetative growth; branched, elongated, septated vegetative cell; branched, long, septated cell
Parent terms: is a branched, elongated cell; is a elongated septated vegetative cell
Child terms with annotated genes: branched, elongated, multiseptate cell (30); viable branched, elongated vegetative cell (25); inviable branched, elongated vegetative cell (26)
